microRNA set: Fam169b
Species: Mus musculus
Database: miEAA, miRTarBase mature

microRNAs (15):
mmu-miR-1b-5p, mmu-miR-466b-3p, mmu-miR-466c-3p, mmu-miR-466d-5p, mmu-miR-466f, mmu-miR-466f-3p, mmu-miR-466f-5p, mmu-miR-466i-3p, mmu-miR-466i-5p, mmu-miR-466k, mmu-miR-466l-5p, mmu-miR-466m-3p, mmu-miR-466o-3p, mmu-miR-466p-3p, mmu-miR-669f-3p
